Organism: Synechococcus elongatus PCC 7942
Source: iModulonDB, dataset elprecise300
Method: independent component analysis of an RNA expression compendium
Expression variance explained: 2.73%

Member genes:
- Synpcc7942_0252
- Synpcc7942_0253
- Synpcc7942_0316
- Synpcc7942_0425
- Synpcc7942_0685
- Synpcc7942_0723
- Synpcc7942_0794
- Synpcc7942_1059
- Synpcc7942_1082
- Synpcc7942_1089
- Synpcc7942_1101
- Synpcc7942_1102
- Synpcc7942_1153
- Synpcc7942_1154
- Synpcc7942_1314
- Synpcc7942_1789
- Synpcc7942_1790
- Synpcc7942_1813
- Synpcc7942_1820
- Synpcc7942_1821
- Synpcc7942_1822
- Synpcc7942_2313
- Synpcc7942_2314
- Synpcc7942_2355
- Synpcc7942_2401
- Synpcc7942_2468
- Synpcc7942_2477
- Synpcc7942_2478
- Synpcc7942_2506
- Synpcc7942_2507
- Synpcc7942_2572

iModulon: HSR iModulon
Category: uncharacterized
